Organism: Homo sapiens
Source: Harmonizome dataset COMPARTMENTS Text-mining Protein Localization Evidence Scores
Set type: cellular component
Association: protein-cellular component associations from automated text-mining of biomedical literature
Measurement: association by text-mining

Genes (332):
CDC20 PTTG1 CDC27 FBXO5 FZR1 PRKN ANAPC11 CCNB1 BUB1B CDC16 ANAPC5 FBXO43 CDC23 ESPL1 CDK1 BUB3 ANAPC10 PLK1 SKP2 ANAPC4 SKP1 RNF4 UBE2S UBE2K BARD1
CDC14A CUL1 BUB1 UBE2H GMNN MAD2L2 UBE2D2 CDC26 ANAPC13 PFKFB3 WEE1 UBE2C CDK2 USP44 AURKB CUEDC2 BRCA1 UBE2E3 FBXW7 ANAPC2 PTPA CDC34 EVI5 UBE2W CDC6
ANAPC7 RASSF1 ANAPC16 TRIM39-RPP21 PLK2 SGO1 NFATC2IP CENPE UBE2D4 TRIM39 SUMO3 USP37 UBE2E2 RNF111 CDC25C UBE2E1 SUMO2 UBE2A CDCA5 UBE2I RAE1 UBE2T USE1 UIMC1 RNF31
UBE2L3 CDKN1B CKAP2L CDT1 DNAI7 SMURF2 FBXO4 ARK2C HECTD3 CDCA3 FBXW8 CCAR1 UBE2N MAD2L1BP FBXL14 TP53 TRIP13 NUP98 RAD18 MDC1 ARK2N ANAPC1 PEDS1 UBE3A UBA1
TK1 KLHL3 SPRTN CCNA2 MIIP SPATC1 PSMD6 TRIM69 HOXC10 CHFR CHEK1 UBE2G2 TPR PEDS1-UBE2V1 PIMREG MAD2L1 ID2 FBXL5 CDC25A MASTL CCNE1 CDKN1A UBE3C NKX6-1 GRWD1
AURKA USP13 GABRE KIF18A USP39 MIS12 FBXW5 COPS3 RAD21 CDC25B PLCZ1 DTYMK MOAP1 BIRC6 MPEG1 BRSK2 DBF4 MAK TRIM25 BTRC UHRF2 WEE2 PRCC POLR2L DLGAP5
E2F7 TUBGCP3 ZC3HC1 INVS PDCD2 SELENOI AURKAIP1 KIFC1 CKAP2 CDC5L NEUROD2 PSMD3 MCPH1 PHF8 PPFIA3 HOXD10 FAN1 METTL13 RPS6KA2 UBD GLS HELZ FLI1 RNF6 PPP1R10
IL17RC LUZP6 SSU72 CLTA PPFIA1 PSMD11 GTSE1 CCNB2 SMC3 RNF123 TRRAP MKLN1 TACC3 ID1 ATM H2AX SENP6 NINL PCNA FOXG1 SPOP ATR MCM2 REV3L NEDD4
SMAD3 CENPA NPHP3 SLC39A2 TAX1BP1 KIF4A SKA3 MAST4 MCM7 CYCS ZW10 NDC80 BRD7 LINGO1 MDM2 CBX4 PRC1 SUV39H1 BMI1 CBX7 CBX8 CBX2 SCML2 DNMT1 RNF2
EZH2 RING1 DNMT3B KDM2B ASXL1 H2AC7 H2AC14 H2AC17 H2AJ H2AC12 H2AC11 MACROH2A2 H2AC8 H2AC4 H2AZ2 H2AB1 H2AB2 MACROH2A1 PCGF2 DNAJC2 L3MBTL2 CBX6 STC1 H2AC20 H2AC19
H2AC18 RYBP PCGF1 MTF2 E2F6 MUS81 NSMCE2 BTAF1 H3-7 H3-3B H3-3A SUZ12 PCGF6 KIF20B PHC1 TDP1 CCNA1 YAF2 PIAS2 NMRAL1 CDKN2A PHC3 ZFP42 PIAS4 PHC2
USP11 DOT1L SENP1 EPN1 CENPH PRMT8 PIAS1 NPLOC4 RAD52 HSPA1B RUVBL2 MLLT3 BRCA2 USP7 NPM1 SMARCA2 PHF19 EED ISG15 MOV10 RNF8 SMARCA4 SFMBT1 SUV39H2 HSPA1A
BCOR ASCL2 XPC SLC17A5 TWIST1 HOXC13 AXIN1 CLIP1 NANOG JARID2 STRA8 EGLN2 SETD7 CFTR KDM6A RAG1 KLF4 CHAF1A MLLT1 YY1 RNF168 HDAC7 CBL MNX1 SNRNP200
PRMT2 KMT2B UBE2B PML CUL7 EYA1 NEK2

Set: nuclear ubiquitin ligase complex
A ubiquitin ligase complex found in the nucleus. (Gene Ontology, GO_0000152)
